Factor: ELF3 (E74 like ETS transcription factor 3) (part 3 of 6)
Species: Homo sapiens
Database: GTRD 20.06
Method: at least one ChIP-seq meta-cluster of the factor in the promoter, -1000 to +100 bp from the transcription start site

Bound genes, continued:
HCFC1R1 FOSB AC104123.1 AL020996.1 AL139286.2 RIDA ZNF655 ENSG00000245322 DYNLL2-DT MIR1915 PAM AKR1A1 LINC03235 RAB1A NCAPG2 EAF1 EEA1 RN7SKP129 LYSMD4 FOXJ3 PON1 AHCTF1 RNU6-893P RPL39L SMARCA4
C2orf42 LINC01864 DNAI7 PSMA2P3 CXXC1 CORO2A PLXNA2 THBS4 BZW1-AS1 AC007879.2 AC100778.3 FCRL3 MORF4L2 GADD45A C9orf163 F11-AS1 SLC11A2 INSR NFXL1 CLRN3 PKP3 SMPD4 SNRPE NEK9 IRF6
ENSG00000180189 SMIM1 UBE2V2 BRINP3 EXOC3 ENSG00000229878 WFDC3 ENSG00000274760 ZSCAN12 E2F7 ABCF2 SV2B C5orf24 DMD DHCR7 AC006213.2 ZFP69 MFNG TRMU AC145285.6 ENSG00000258924 ATM LINC01359 CST4 RN7SL847P
FAM110C DNER NIBAN1 PAPOLA BTF3 AC093627.3 CCNY TF PDZD7 CD68 NAT10 COX11 ENSG00000258691 COPS5 ZNF449 AC073389.1 ENSG00000230165 UBE4A A2M WDR81 LEMD1 KCNQ2 VIRMA AC008734.2 MSH2
POLR1A PCBP2 TERC AC004839.2 CYP46A1 ENSG00000267699 DPAGT1 PEX1 PRPSAP1 ENSG00000270761 LRP3 AMIGO2 AGA FAM120B MTO1 ZNF280C CDC37 ADGRG7 USP49 RPSAP54 TMEM128 SHOC2 LHFPL7 CEMP1 GSDMB
GSTT4 AC012676.3 MVB12A SLX4IP DVL2 ANKRD13B CDK6-AS1 GARNL3 SYT11 CFAP410 LONP1 CD109 FRG1JP CNOT9 NUP62 DNAJB5 C1orf226 MAP3K20 SCOC ENSG00000259467 AC005972.1 ENSG00000226133 APBB2 PC TPM3P9
RARB RNU6-344P RAF1 TMEM265 ENSG00000248840 ZNF865 PCP4L1 RRAGA SNORA48 TIMM23 AMPD3 ZNF143-AS1 OR4F17 SNCA MUC19 RPS3A PFKFB3 PRXL2C NPEPPSP1 THOC5 RO60 ZBED6 SINHCAF ZNF395 NAXE
POU4F1 LRRK1 SEC24D SNX15 ZNF250 ENSG00000214439 MAP4K3 TNFSF18 IGSF3 ENSG00000282950 ENSG00000272645 COX16 TSNAXIP1 CPAMD8 PUS1 ENSG00000274874 CWC25 EFNA1 ENSG00000272894 SMIM2-AS1 PAAF1 ADH4 HCG15 EXPH5 ITGA1
PFN4 CCNL1 ENSG00000230478 ZMPSTE24 PADI2 ZNF562 ZNRF1 CCT5 DPEP2 SPSB1 RNPEPL1 ZBTB41 WDR70 HDGFL2 RBM12 SVIP RN7SKP114 TRMT44 POFUT2 KCNQ1OT1 AIRIM H2BC11 KCNH1 CCDC120 CCT2
SMIM10 RNU6-563P STK16 PHYH ENSG00000215237 ENSG00000280161 MTOR OR5AK4P ENSG00000278986 MRPS21 PIK3CG ZNF525 ZNF524 ACAT1 METTL27 SRPX2 PDE7A MICU2 NCEH1 ROBO3 C9orf40 ARHGAP27 ST3GAL6 AC092143.2 GAS7
ST7-AS2 WDR75 PCNX1 SUMO3 RN7SL237P TYW5 BTBD6 KIF22 SETDB1 BPIFB1 MCM6 ENSG00000264070 ENSG00000274605 KRTAP4-9 CDKN1A ENSG00000257906 SCLY LRRCC1 AL365356.4 IQCE SIDT1 ENSG00000259003 ACAA1 RTL8B LRRC31
HAL ENSG00000231822 PUM2 ENSG00000250519 ZAP70 LOC124905013 FAAP24 FAM169BP ATAD2B RAD50 AC002511.1 PHF3 DOP1B LIN54 AC017104.3 AC127496.6 CA9 PIH1D1 IL18RAP ZNF586 AL121890.5 ABRAXAS1 GRAMD1A ENSG00000248235 BBIP1
RPL19 RFK MLIP-IT1 MED20 ENSG00000267595 ENSG00000226472 KIAA0753 AC103925.1 SNTB1 Z97653.1 SYNE3-AS1 ENSG00000277967 GRK3-AS1 NR2C2 LOC124904039 RAET1K RXFP1 MRPS10 RABEP1 TTC16 SLC39A3 SSR1 ENSG00000253552 ZPLD2P SRSF6
ENSG00000280530 AC242426.2 PTPDC1 AC009831.1 MIR3646 PLXNB1 ENSG00000269859 CFAP97 CD37 NAA38 GBP4 RNF135 TRAPPC8 NOP35P1 DLX4 MT-TL2 HOMER2 MECOM PDCD11 AC108002.1 NIBAN3 PHTF2 POLQ KDM8 NR2C1
ENSG00000277066 DDX41 ARSA STAT5B MELTF STAU2 CROT ENSG00000266036 ENSG00000279259 LINC01483 LOC124903629 ZKSCAN7 ENSG00000232554 TATDN2 FZD6 SIK2 STAT6 TMEM232 SMARCC2 ENSG00000256292 CMIP PTPRA AC084030.1 RFC3 TM4SF1-AS1
QNG1 OASL2P MOSMO METTL13 RNF138 LINC01909 ENSG00000253186 ARL8B ZNF628 ST3GAL5 TOB1-AS1 NPW MIR3913-1 COPS7A ENSG00000267561 CECR3 XPOT TMCC2 SMC4 SNAI1 AC243547.2 CHRNA3 ENSG00000269172 WDR5 LAP3
TSPAN3 AC114928.1 LEF1-AS1 FASTKD5 EXOSC8 TCAP AP3M1 CAPRIN2 TRAPPC2L KDM3A AC138207.4 AC016257.1 LINC02774 EIF1AX SLC33A1 LINC01637 SLC25A53 ENSG00000269110 AC073050.1 PMS2 AC020910.5 CTTNBP2NL PLEKHA8 H2AZ2 RPL21P43
DCDC2B FASTK AC007950.2 ZNF579 ENSG00000253618 RPAP2 NPRL3 CTSH ZNF646 GLG1 ENSG00000278953 TTC24 PGD ENSG00000228782 ENSG00000266086 AL121759.2 ENSG00000252410 IFIT5 EIF3A SERPINE2 CFAP65-AS1 ZNF692-DT DLGAP5 SCAMP1 TMEM44
ENSG00000188831 AC009403.2 ENSG00000279799 RAB33B-AS1 ENSG00000283528 CR1 GTF2E1 TMEM80 PLAA GIT1 ABITRAM POLE3 DNMBP DNAI1 AC023194.3 OGT ZNF528 ENSG00000213888 RPS15A PREP H2AC12 CALHM5 PSMF1 RNF167 ENSG00000279939
TBC1D14 CPA5 NDUFAF6 PHLDB1 ENSG00000255513 MYO18B WWOX MED13 INO80B PRAME-AS ENSG00000249320 SHROOM1 LINC00869 LCP2 ENSG00000263809 AL109936.2 AC002456.1 LPIN2 AC008440.3 PPP1CB EBF4 MVD ATP10D CCDC178 KIF3A
PHYHIPL LINC01091 ZC4H2 HCCS-DT PLBD1-AS1 LDLRAP1 ENSG00000253383 RB1 GGACT HDHD2 SCMH1 ENSG00000249673 TRGV8 PPIG AC105935.1 C6orf120 CPAP FUCA2 LSM14B LINC02522 LOC124903956 MIR924HG COMMD7 SEMA3F-AS1 FBXL19-AS1
DCAF6 WIPI2 DHRS12 MIGA1 ENSG00000200084 CCDC39-AS1 MAFB CAPN15 LOC105372710 CLCN6 CIMIP1 ENSG00000253666 MAP3K4 SNX30 EP400 ENSG00000235924 PAK6-AS1 HTR3E ARPC1B RDM1P5 WNT9B SLC23A1 RNU7-13P NMRAL1 SPRR3
TKTL1 SNRNP27 C1orf105 CENPW LAMTOR5-AS1 ACOT4 MBL2 FCRL3-AS1 LOC124900256 ENSG00000269533 LINC00652 HOOK1 EIF4G3 AL161668.1 TSGA10 C1orf35 WDR13 STAT2 CSNK1D EPHX3 DARS2 ATG2A ENSG00000228404 ZSWIM6 LOC100421259
ENSG00000244627 RBM23 CENPO TBC1D10A GUSBP11 AC008403.3 PLEKHA3 ARID3B CERS6 ABRACL AL008733.1 DPF2 ARHGEF16 AC013549.3 ZNF107 MCF2L NSD2 IQGAP2 SGSM2 AC096536.2 ADTRP HLA-DRB1 ISYNA1 FOXC1 HCLS1
AC010976.1 RPL35AP17 API5 ZNF813 PTPA MALAT1 AL360012.1 SMG1P1 ARL17A ENSG00000278077 SEPTIN11 GPR176 H3P9 SP3 ENSG00000225920 ALDH5A1 ENSG00000273047 UROS DSCR4 FKBP9 PPP5D1P ENSG00000249740 TCF7 ENSG00000260342 CDK5RAP1
TARID ENSG00000227722 TAF8 GOLGA5 FBXL16 LY6G5C SLC25A40 DENND1C ECI1 ZNF75A OLFML2B HMMR KIAA1549 TSPOAP1 ENSG00000277524 SLC4A2 CADPS TMPRSS4 TRAP1 TMEM123-DT UACA TGFBR3 SLC25A37 RN7SL681P TSSK6
ZFAND2A CNOT10 ENSG00000230438 PPP1R9A AC004895.1 TRG-AS1 AC048383.1 CD2BP2 TIRAP-AS1 RNU4-10P PIERCE1 ENSG00000216775 LYPLAL1-DT SELENOP ARK2N LINC02658 ACAD8 UTS2B UBR5 ENSG00000274915 ENSG00000215838 UGT2B4 ROCK2 MIR200B ENSG00000218313
RND1 USP34-DT SLC12A1 MFSD11 THYN1 RHNO1 AC021860.1 APOL2 MED28-DT AKT3 LOC107986178 USP13 GCHFR PPARD ENSG00000268804 ACSL3 DACT3 RPN1 IGSF11 VIRMA-DT ENSG00000218180 TRMO ATP5PO ZMYND11 AC112187.3
PPP1R36 CLDN2 LEMD1-DT LINC02453 POLR1G UPF2 RASL10B MAPT CADM1 C17orf58 RN7SL736P ENSG00000228848 LINC01890 NPAS3 AC018761.3 MYEF2 POLR1HASP TLR5 ENSG00000231170 TNRC6B RMDN1 CDS2 CCDC71L PDPK1 ITM2B
AL596442.2 OLA1 ZNF793 RPL31 SOWAHB N4BP2 CZIB-DT ENSG00000279592 TFAP4 PEX39 NFATC1 ATP1B3 RPL23AP82 AL589990.1 ENSG00000278954 ENSG00000253257 GALNT9 PHLDA1-AS1 ENSG00000232909 VEPH1 MIR152 CAPN14 ENSG00000279883 ENSG00000229582 AC087623.2
BAX AC021016.3 QSOX2 AC008280.3 ENSG00000235237 STAT3 MYO3A ENSG00000254286 ENSG00000270604 VCF2 RUVBL1 DMGDH NEURL1 ENSG00000278909 CAPRIN1 ADAT2 ARRDC3-AS1 SHROOM4 DEPTOR LINC02537 ZNF672 FBXL8 DNAAF11 TPD52L2 ENSG00000279401
SERBP1 RDX PROX1-AS1 SERPINA4 AGPAT5 TEX36-AS1 CFAP300 GATA2 ENSG00000267581 NOL10 TNRC6C GALNS AC061961.1 PRPF3 SEMA3C STAT1 FARSA ENSG00000240524 MSC AL645941.1 MRPL13 HS2ST1 FOXL1 MIR550B2 RASIP1
BRI3 PGM2L1 DEPDC5 ELMOD3 INTS9 RCOR1 ENSG00000263212 SLC25A23 SLC39A13 AP002893.1 SPAG8 RPL11 PCNX3 DNAJC19 AC087392.5 ZYG11A RABL2A AL360268.1 RAD21 HSPB8-AS1 TCF25 PTDSS1 EFNB2 SYNE4 CD101-AS1
SPIRE1 LINC01910 LRP12 GMFG TTC23L PDPR2P NEDD4L STX18 HYOU1 MIR190B OPRM1 ZDHHC6 TJP1 ENSG00000258466 AC007991.3 ZNF37BP RNF8 NT5DC2 LAD1 GPN2 MIR4674 ENSG00000232874 RBMS3 GOPC RPS16
B4GAT1-DT CFAP298-TCP10L CYP1B1 BLZF1 PDE4D ANO10 HNMT PDCD4 ENSG00000224786 PRKAG1 KMT5C KMT2A LOC105374308 AP001172.2 RPAIN RASSF8 ENSG00000146147 FLVCR1-DT RASSF4 FZD5 ENSG00000242598 ZNF266 POLG2 LDHD LINC03100
NT5M SNORA13 ENSG00000218274 RHOF PARP2 USP25 TAGAP-AS1 SNRNP35 ENSG00000283196 GMFB SMG8 LINC01159 SYT12 ENSG00000251131 METTL4 ENSG00000265257 HERC4 DENND6A-DT CNEP1R1 VMAC H4C3 ANO8 ATP5F1C MIR3934 PTRH1
TRDMT1 CALCRL ENSG00000279086 DBF4 ATL1 KCNH7 ENSG00000279472 TWSG1-DT G6PD CRAMP1 TRIM37 TMEM161B ENSG00000225511 LSM4 WDR83 ENSG00000249215 ENSG00000233937 LINC01485 MIR4757 PDHB KCNK12 NDUFB2-AS1 CORO1B HPS6 RUNDC3A
KLHL12 ENSG00000268061 PIAS3 COPS4 TRIM23 GLB1L3 FHAD1 FGFR3 CCDC68 ENSG00000237892 TRIM16L TMEM8B EXOC5P1 RNVU1-2A FGFR1OP2 ENSG00000270435 ZFP64 IFRD1 WDR64 ENSG00000255121 AC007881.3 FMC1-LUC7L2 ENSG00000258881 AC074212.1 GINS4
ANKRD55 AC013726.1 ENSG00000254762 DKK3 MBNL1 AC020551.1 ABCA10 ATXN10 COL14A1 CXXC4 MMS19 DCXR ECHDC1 ZBTB24 MRPS30-DT AC015802.4 GPR19 DERL3 TPM2 DSEL-AS1 COL6A1 TCOF1 SQLE GGPS1 PXMP4
MBL1P AARS2 AL353708.3 ATP7B AL022067.1 MAGOH-DT ENSG00000258570 SERPINA7 ENSG00000250309 MAIP1 GNL3L ENSG00000272273 CHMP5 MED7 ENSG00000272853 ENSG00000260274 HSPG2 PIH1D2 LOC124903398 NSD3 ENSG00000256377 PPP2R2C UBE2E1 SH3PXD2A CRYBG3
TFPI PIPOX RPL8 RPRD1A PIK3R2 OSR2 RAB8A SLC6A11 SLC7A6 ITGB7 ENSG00000255427 CYB561D1 PANK3 RNY4 PLEKHD1 LINC02098 AP003555.1 RF02164 STAM2 ENSG00000223745 CPB2-AS1 AIFM1 UBR3 UNC93B1 EIF4B
ADGRG6 ENSG00000234142 ZBBX TSPOAP1-AS1 ZNF213-AS1 FTSJ3 ZKSCAN2 ELN-AS1 TXNRD3 CAV2-DT TGFBR3L UNC13C PTPN4 AP002815.1 GCC2 LINC02028 ENSG00000248996 TMEM91 BPNT1 STK10 CTF1 RANBP2 ENSG00000253669 XKR4-AS1 SEC22A
ZBTB38 TMEM186 MIEN1 ENSG00000281676 AL021878.2 INTS12 PEX11G SPX SDCBP2-AS1 EMC6 NUPR1 ING3 BFSP1 TLCD4 ENSG00000279022 LOC124900538 AC002310.2 DUS4L GHITM CYB5D1 LRRC37A5P LINC00853 AC093904.1 ENSG00000214106 ROPN1L
LRP1 SCN4A LDAH SERPINI1 GAS1RR AP3S2 ENSG00000231622 ZBED11 PLLP FER1L5 LOC105375224 ZNF836 GPX4 YPEL2 HECTD2 DLGAP4 RCBTB2 HK2 AC018742.1 NRXN1 PTGES3 PKP1 ENSG00000256982 TRIM67 PPM1E
MICU3 C10orf88B DGKH MT2A TGOLN2 HYPK MDGA1 SH2D4A ENSG00000228293 IL13RA1 ENSG00000247699 TIA1 GPHN ENSG00000226942 ZNF365 PDCD5 DALRD3 GAPDHP34 SFXN2 ENSG00000236307 ENSG00000261190 ARFIP2 SEC24A TENT4A POLE
RPF1 NUP153 PPP4R3B MIR4512 APOBEC3D RPL7P30 AC015795.1 LINC01776 AL731577.1 HK2-DT AVIL RGS9BP TMEM64 PIGO-AS1 ENSG00000158169 PHF5A SLCO4A1-AS1 SOX5-AS1 LACTB2-AS1 SLC6A8 PLRG1 REPS2 COX6B2 TIMM21 RCE1
SEMA6A-AS1 TOMM40L SLC16A13 ENSG00000233396 LIG1 PTCD3 C2CD5 VPS9D1 NOP2 ENSG00000248461 DNM1L RPS6KA4 DOK6 RRM2B MAN2C1 FER1L4 RNU11 ZBED3-AS1 CFDP1 COX10 SEPTIN8 PROCA1 IRF9 ENSG00000280155 CNOT6L
RN7SL648P SEC14L1 LOC105370791 TAF9B SRD5A3-AS1 DNAAF3 RPL32P22 RAI1 H2AC14 GRK2 TP53RK KAT5 SLX9 IRF7 TRMT2A ENSG00000241985 BCL2L10 SRPK3 MIR548AQ ENSG00000237126 AL583722.1 CACNA2D1 SH3YL1 KC877392.1 SIRT6
CABP4 DICER1 EXOC4 ENSG00000244310 INPP5D ENSG00000231304 ZNF561 CAMP HECTD4 MCTP1 TTC12-DT ENSG00000178636 SFR1 GTF2H4 WRN ENSG00000269646 RARS1 PSMD5 MKNK1 TBCK SPPL2B CAMTA1 HEY1 RAB21 AC087388.1
MAL2 PLEKHF1 TERF1 OR2H1 TNPO1 KIAA1958 LOC105377366 KLHDC1 MFSD1 RSU1 NLRP1 VRTN HHATL-AS1 ERMARD WDR53 ENSG00000277653 BRINP3-DT AC006026.3 TMEM98 NOMO1 LDAF1 ASTL RNF111 ZNF554 CDYL-AS1
DNM3 CFAP54 TENM4 ZNF697 MAP3K1 HACD3 TTC12 NUDT6 BAIAP2-DT ACSS1 SYT8 SRP14 MAP3K11 GRIPAP1 NAPA SLC25A29 PRKAR2A DRC3 MAN2B1 CEP41 ENSG00000269476 SMAP1 SCARNA17 ENSG00000233730 ZNF475
FSD1L ANKHD1-DT OAS2 MPZL2 OMA1 ITGAX RPL38 IFT52 CFAP58-DT BRSK1 SCO2 CAMTA2 FBXO30 MIR23A BCKDK ZNF701 C1orf220 NRP2 SYMPK RHBDD3 LRIG3-DT GSAP TMEM161A ENSG00000275645 AP1G2
BRMS1 SELENOM NSUN3 TRDJ1 HMGB3P22 UBQLN2 ENSG00000215483 SP100 NUS1 MIR4453HG SNX5 AC145285.2 CENPM RNF216 AC015849.2 FAAP20 GLCCI1 MIR4536-1 LINC01781 COPZ1 PRSS21 ZNF576 GSTM4 C3orf86P PXDNL
OAS1 CCP110 RPGRIP1 ANO7 ENSG00000250346 PHF13 ENSG00000213594 GOLT1B EEIG1 ACOX2 COMMD4 MDC1 SSB SSPN AL449266.1 KATNA1 ENSG00000253819 ENSG00000267140 CRTAM AL049780.2 KRTAP4-4 TUBGCP6 ZNF665 AL008721.2 ZNF844
RAD54B MRPS7 ZNF180 NOL8 ZNF277 ATP5MK CPEB2 MIR4638 SNORA48B DHX58 AC012417.1 TBC1D8 ENSG00000272410 RBM12B-DT ENSG00000228201 NMT2 AMY2A RPL10 STRADA FLI1 ENSG00000258957 CRLF2 AC098850.2 TACR1-AS1 FIBCD1
ZSCAN5A-AS1 CSPP1 SLC15A2 SNAPIN DAND5 TRAV34 AP003119.1 RUVBL1-AS1 RNU1-8P ENSG00000237490 AC246785.3 ASTE1 AL445645.1 TIMELESS LPCAT3 DELE1 TPRN NCOA6 PIGK EGR1 ANXA4 ADAMTSL4 ENSG00000254297 ENSG00000226756 AL158835.2
SF1 NCBP3 CD200R1L CSNK1G3 ENSG00000266969 SNHG32 AL161938.1 AC005625.1 CRTC2 SIX2 SNORA3B TXNDC15 RUFY4 MANEA-DT ARHGAP5 ZNF85 MIR4729 SRARP EPAS1 HSPE1 PGBD2 PLEKHB2 ENSG00000267299 ENSG00000244619 ENSG00000280331
VTRNA1-1 NINL AL021026.1 APPL1 PTPN18 ENSG00000214145 PIK3C2B AF127577.1 ENSG00000272081 TCP11L1 APOA1 LINC03143 ENSG00000133961 C8A SYPL1P2 CA11 IFT74 METTL25 ENSG00000215146 MRPS2 CDCA8 PRMT3 TMEM167B-DT SHPK LOC105370969
GTF3C1 EWSAT1 ENSG00000245904 LPP INTS6L MORC2-AS1 ENSG00000203546 LNX1-AS2 LRIG2-DT ARHGEF9 MED21 SLC30A5 HEATR4 RNU6-592P SPG21 LTA4H H2AC13 PTOV1 LY96 SEC24B TNS1 CAP1 TBC1D5 CIMAP1B AGFG1
BCAR3 BPGM ENSG00000251435 YIPF5 VPS13B AC069209.1 TASOR2 ZMIZ2 LTK KAT6B DGCR8 HSF2BP TICRR VWA5A RGS20 RNF217 COX6B1 ZMYND12 ENSG00000256566 CLIC1 VPS13A-AS1 PTGS1 LIPG CASP8 RBM15
RHBDL2 SDHAP3 VANGL2 ODF2L ITPRID2 PLEKHH3 ENSG00000234193 TMCO6 RFX5-AS1 RNU5E-1 LRRC46 MARK4 HAGLR DARS1-AS1 DTD1 AL121748.1 MGA DGKD RHAG AIFM3 DOCK7 ENSG00000278400 FERRY3 AMOT NEMF
CREB3L4 AL133410.1 ENSG00000273217 UBE2W TLN1 ENSG00000229672 APOF COG3 MRPS22 PRTN3 AC099687.1 ZNF687 TMX3 ZNF225-AS1 ZNF195 MBTPS1 NMB GGH TSLIG2 LINC01585 FKTN-AS1 ELK4 BIVM ENSG00000257986 FLOT2
TDRD7 ARPC5L GABBR1 AC010504.1 JMJD1C-AS1 DPF3 AL358790.1 PMM1 TREX1 ENSG00000258674 ZFAND2B RPS29 MYO6 ZNF267 ENSG00000239828 LINC02212 IGF2BP2-AS1 LOC730338 SEC14L2 NOL12 NOVA1 ENSG00000253428 ENSG00000268266 ENSG00000228917 AKAP5
LMNB1-DT ZC3H18 PRR13 ENSG00000004866 ENSG00000282885 AC008875.1 FBXO36 MIR5684 H4C11 KDM5B CRIP3 SLC67A1 LXN KIAA1586 ENSG00000258623 HEATR5A-DT AL445183.1 EEF1B2P5 HTT ENSG00000270562 LYAR ZNF736 JSRP1 BTNL12P TMEM250
GATAD2B N4BP1 RNU6-678P ROR1 CASD1 BKGD LRBA ENSG00000166272 MAK16 TTC7B-AS1 NR2C2AP CHIC2 EMID1 SIAH2 LOC124900562 SFT2D1 MBIP ENSG00000251445 NPRL2 ENSG00000256861 PAPLN MAGIX IL6ST-DT DOCK4 PPAN
FBXO34 MSH5 TTC32 MCF2L2 AC093916.1 PFDN6 NORAD NEK1 ENSG00000220378 ARHGEF37 ENSG00000281641 ENSG00000274154 SRSF7 ATP6V1E1 TLCD4-RWDD3 SH3BP5 PGF HMGN3-AS1 STYXL1 CPEB4 QRICH1 LRP1-AS ALCAM PARVG PRSS56
WNT3 SLC22A10 AP003354.2 NIPAL1 NUAK1 BIRC7 AC243585.1 DUSP6 UBA6-DT WIPF2 RAB3IP AL139288.1 RPL23AP77 CFL1 TINF2 HSPA2-AS1 ENSG00000230637 CREG2 DTX4 RPUSD3 SPCS2 PNPLA4 DGAT1 PPP2R3C PTCH1
AC087752.3 LGMN ZNF3 ENSG00000280987 ENSG00000232098 ATG4B ZFP3 DCAF8-DT INPPL1 ENSG00000249216 LMCD1 CDK6 ENSG00000269403 CDC50B ENSG00000224579 DRC1 ZNF84 ENSG00000247903 H2AC17 KRT7 SNHG31 THOC3 GSE1 SLC22A9 ENSG00000279029
ENSG00000231544 ZNF780A RNVU1-21 ORC4 ENSG00000234521 CSAD SF3B4 GOLGA7B ENSG00000273734 TBCA PCDHGB2 WNT10B AC006458.1 PRDX1 LOC105372143 FYCO1 FAM221A KLHDC2 ZNF397 ENSG00000226912 AL929288.1 ACKR2 RMRP ENSG00000196114 MTND4P29
ADGRL3 ENSG00000270775 SRP68 NOTCH2 PDE4D-AS1 ENSG00000254974 CLDN10-AS1 ATP2C1 CCDC57 DNAJC21 ZNF513 MCEE MFN1 AC138466.1 ENSG00000144785 PEX12 METTL21A RPL27A AC068831.6 TMEM39B USP53 ANKRD44 MIR219A1 ENSG00000259630 LINC02869
RNASEH2B EIF4G1 TMEM26 LYSET RNU6-237P POLR3E BYSL POLA1 AJAP1 TRIT1 RN7SL653P LMBR1L GPBAR1 SHMT2 ENSG00000269054 MIR3173 PTGES2-DT TNS3 TNKS2 ENGASE RIOK1 EXOC3L4 ZNF396 DNAJC25-GNG10 NT5C3A
ENSG00000279302 MAP3K9 LUZP1 DCLK3 MIR4515 ENSG00000283201 DYNC1LI2 FIP1L1 THTPA LINC00901 AC091979.2 ASH2L TM4SF1 ASB1 PAWR ENSG00000243995 ENSG00000245261 CFAP57 INPP5F ENSG00000261437 SLC2A3 ADSS2 DUT CSMD3 CYP3A43
AP001496.2 NICOL1 ENSG00000249738 MOCS3 IRF2 ST6GALNAC2 GCA CTSD PDE7B MID2 SLC16A3 FAM149A LOC100652758 YLPM1 DSCR9 NBPF11 SH3GL3 LINC02643 ANKRD40CL ENSG00000262302 AL451164.1 MED12 PNCK RGMB ISOC2
KY ENSG00000269514 TMEM14B NUDT21 FLT3LG ZC3H7A AFDN CCNT1 OGFOD1 RSAD1 NFE4 ENSG00000234279 ZNF7 ZNF641 AC114730.1 ATPAF2 CLASRP CCNQ SFTA2 MIR7157 SAA2 ENSG00000224616 TEX30 ENSG00000262962 ARL2-SNX15
ZNF430 STEAP2-AS1 ENSG00000275395 PLAU ATF6B CD4 RNPC3-DT SLX4 CDC27 ASIC2 ZBTB22 ENSG00000261002 ENSG00000179277 STAMBPL1 CDH4-AS2 SLC25A19 ACTN3 PSORS1C1 RPS18P3 ENSG00000279431 ZNF692 EIF3H MED12L RAD23A KDM6A
LOC105369306 LINC00272 TRPC4AP DDX42 RAP2B ANAPC2 PURA ZNF892 UBAP2 SNORD12 RUVBL2 PAFAH2 ITPK1 MIGA2 AP2B1 SASH1 ZC3H4 PPP3CB HOXB3 MAN1C1 BBS2 AC243585.2 CCDC7 AC025423.1 ENSG00000273812
ENSG00000275161 MIR4776-2 LTV1 ENSG00000188185 ACTA2 SCIRT LINC01506 WNT10A ENSG00000279689 HLTF CBLN2 ANGEL1 FABP6 DYNLL1 PGBD4 COPS3 PTPN12 PPP3CA-DT DUSP7 ENSG00000237525 OTX1 NOSTRIN CLTRN TMPRSS7 CYP8B1
LOC124900275 ARSB CALR3 FER TESK2 DBIL5P CHKB-CPT1B DEMA1 ZNF69 RNU6-1181P PDE4C LCA5L YY1 GLIPR1 C1orf21 DNM2 EIF2B1 CADM2 METTL5 MT-TG RSPRY1 E2F5 SORD MGST2 RDH10-AS1
TEDC1 DDX18 STX5 WDR41 VPS16 ENSG00000224418 TRIM65 GIHCG HSPA12A ENSG00000180385 PPIL3 LMNB1 SH3BP4 DCK ATP2B1-AS1 KRTAP4-11 AMPD2 AC004069.1 CAST JUP SDF2 KLHDC7A SH3GLB1 UBE2G2 CCDC88B
ENSG00000267360 PIP4K2A ABCA3 ELMO3 TIGAR AP001266.2 MEX3C ZNF484 AAMP AL807740.1 LOC124906209 ZNF790-AS1 GAD1 FAM199X DDX56 MZT2B RTKN CGGBP1 ZNF337 IAH1 RBMX ENSG00000188002 ADAT1 FAM120A MNAT1
IER3 SAMHD1 UBA6 AC005703.1 SEMA4G MESP1 RASGRP3 EIF2B2 SLC36A1 AKAP9 USP6NL SPRYD4 AC068473.5 AC010654.1 TMUB2 C15orf61 MEST AL157371.1 SCD5 ENSG00000257767 LAYN MNX1 UBE4B TECR CSE1L
STPG4 NTAN1 CAPN1 PKHD1 YOD1 FPGT-TNNI3K TRGJP2 PPIL1 RPL32 MIR624 AC087612.1 TRAJ7 ENSG00000280138 LOC107984948 TEX19 VPS26BP1 BPHL ZNF485 KPNA5 AP001267.1 TRAC RN7SKP190 CAB39 ALS2 PRR4
PCDHB10 AC131212.1 ATP5F1A AL121768.1 LINC00857 REST VMO1 LACC1 ENSG00000283142 EAF2 ENSG00000274922 YIPF2 USP18 ATP6V1C2 ZBED5 FHIT RNF44 DCUN1D3 SULT1E1 SELENOT CMAHP HRH3 CFAP58 RBM17 DLG4
AC007333.2 ANKUB1 ZNF226 RNU4-86P UBE2L3 KIAA1191 RSPH1 PSMG1 SEZ6 FMO4 FUT3 TMEM43 TSPYL4 MEX3D PRKG2-AS1 ENSG00000272677 FGF11 AL356310.1 ENSG00000115239 ACD CTDP1-DT ANKK1 PCED1A RAP1GAP SLC46A1
ITGBL1 ENSG00000274310 ENSG00000237160 MIR1302-3 ENSG00000275688 COPG1 SMS BCL3 PURG WASH2P ENSG00000277755 CCNG2 ABHD10 ENSG00000154874 BSG GRIN2A DHRS9 ENSG00000234494 TRIM52 SDHB IL1R1-AS1 LRRC40 TYW1B MIR1293 AL445685.1
TTC28-AS1 ENSG00000230258 ENSG00000278708 TMEM245 ALKBH6 TTLL5 ENSG00000253603 MARCHF3 S100A2 MCL1 CDC20-DT LINC00933 SHFL FREM2 RLIM CCT6A GAPDHP49 DAGLB LOC100507053 ANKRD9 ZNF334 ZNF324B AL139142.1 PKMYT1 MYL6B-AS1
ENSG00000237158 SMARCD3 TSPAN14 JAML BTN2A1 ENSG00000233825 FRAT2 APC EPHA2 OVCA2 ENSG00000261575 RPLP1 SMIM22 RNVU1-14 ENSG00000244239 SF3B2 RAB7A APBA1 AC019197.1 CHD1 TMEM255A PTK6 CASZ1 ZNF610 BORA
PRR3 RPL32P27 MMACHC PAOX PSMC4 MIR3928 USH1G AC106028.5 ABLIM1 PPP1CA ILF2 PRMT2 SSR4 RAD9A SUPT16H FOXRED1 CNIH3-AS2 PRDX5 DDX51 ZNF440 ST8SIA5 AKT2 AC115618.1 ENSG00000231150 CLUH
MED15P9 MIR4258 NR6A1 RELT ARHGAP32 LOC105370781 MAP2 CALCOCO1 AC004706.1 ADRM1 SEC14L5 ADAM12 FGG FAM222A-AS1 CMC1 ENSG00000259132 EXOSC6 ARID5A ENSG00000271918 ENSG00000281501 ARHGAP45 RWDD2A AL512288.1 XIAP STAU1
ENSG00000156273 AC005013.1 MDM4 SPOCK3 SORL1 LIPH AL118522.1 ZBTB43 MND1 C9orf43 LEPROT LOC100130612 ZNF652-AS1 TMEM33 ANG PRDM10 CALB2 LINC01806 ENSG00000269806 AC245140.1 COL7A1 TANGO6 AP000892.1 LINC02014 ZNF274
ANK2 ZNF443 TM4SF19 MBNL1-AS1 ATP11B TMBIM4 AC144450.1 AC097641.2 AXIN1 LINS1 ELP1 NBPF9 MIR4650-1 TENT5D YAF2 PSPH PMEL DYM ENSG00000257052 TEAD3 HRGP1 VWA3B GLO1 PPP1R14B-AS1 KCTD9
DHRS7B CCSER2 AL499627.1 AP005120.1 ENSG00000269755 ENSG00000251526 DDX20 SH2D5 AGL KDM5A HAVCR2 MRPL27 AL020994.1 PALMD VIM MKKS LRRC75B KIF20A ZDHHC8BP IPCEF1 MALL LINC00278 KRI1 TRIM2 HSH2D
TRIM74 ARRB1 MT-TA SLC67A1-AS CTSA KRTAP2-5P ENSG00000256514 IL17RD MYOCOS VMA22 MTRF1 FBXL12 ENSG00000235522 ENSG00000260806 ATP1A1-AS1 AHCY LINC01569 VIPAS39 ATP6V1E2 NUDT13 PSORS1C2 AC026471.1 FAM220A AC008592.2 VCPKMT
HERPUD1 NEK3 COA6 SPATA6 MTIF3 ENSG00000228262 HOXB6 AL023803.3 MIR210 RHOV ARL6IP1 ENSG00000238344 H3-3B MIR7845 ZNF664 CCT6B ATP6V1F FBXO38 CACNA2D4 ENSG00000213946 AC117394.2 AC079305.1 MRPL32 LINC02863 ENSG00000262294
ENSG00000243766 SCGB3A1 HEG1 SLFN5 YARS1 P4HA2 OLMALINC AC093424.1 BSN ENSG00000259699 SYS1-DBNDD2 HSPA8P3 P3H4 NCOA5 CCDC88A KLK8 ENSG00000270149 ZNF518A GLRX3 AL358115.1 SMIM12 ESYT3 IGFL2 DDX59-AS1 MEPCE
IGF1R CCDC150 FTL ACAP1 AMZ2P1 PPP3CC AC008592.4 LOC102723341 ARMC3 AL358473.1 PLCG1-AS1 PDIA6 GTF2IRD1P1 ENSG00000253434 CDRT15P3 WDR12 RGS2 SAXO6 MIR378H ENSG00000230385 ARMCX4 MLXIP BTF3L4 LTBP3 ZMYM1
TMEM52 QTRT1 ZSWIM1 GOLIM4 PLTP TRMT10B NKTR EML6 MACC1 ENSG00000279140 ABCC6P2 ENSG00000278939 RDH11 PLXDC1 COMMD10 BNIP5 HVCN1 TMEM220 SLC7A7 SLC38A1 NAA80 ENSG00000227406 MAD2L2 APH1A ENSG00000228288
U2AF2 C10orf143 IRAK1 FAR2-AS1 MBTPS2 ZDBF2 MIR933 EEF1E1 PARP10 OXCT1 PNKP ZNF420 CALCA MT1E CDH3 RUBCN C22orf46P MRPS14 STT3A SEC23A-AS1 DCAF17 TOMM22 ENSG00000234928 PA2G4 TEX41
USP42 ZFPM1 CSNK2A2 ENSG00000271714 ENSG00000276309 CERS2 DMRT2 ACOT8 WLS ENSG00000264443 ENSG00000236053 AC008434.1 MLLT6 NEU4 CIMAP3 HCG18 PHLDB2 NMUR1 XPNPEP1 RBFOX2 ENSG00000273049 AL160313.1 SDSL GSR DDX5
DIP2C IDH1 DPP4 MPV17 AC104187.1 JARID2-AS1 AL645939.4 HLA-DRB5 PSMB9 AKIP1 ZNF205 PRKD3 GCLM CTDSPL KANK1-AS1 HARS1 UCHL3 ERMP1 ENSG00000247735 PANK2 SPNS1 ZNF714 PITPNM3 INPP4B ENSG00000197912
SAMD4B MIS18BP1 PUS3 SURF2 VEZF1 ENSG00000215878 ENSG00000105793 FUT4 ZC3HAV1 PRO1804 ENSG00000197943 RNA5SP33 ENSG00000283251 ENSG00000224933 KCNJ10 BBS1 ABCB9 G6PC2 NXF1 TRIM27 FFAR4 ECSIT ZNF391 LNCTAM34A PDE1B
DEF6 ENSG00000277795 COPG2 CCAR1 RNU4-9P ENSG00000213234 MED27 AC079171.1 LINC00635 AC090970.2 AC007038.2 ENSG00000259280 NDUFB8 COQ7-DT SSUH2 AP2M1 FBXW4 DNAJC12 C2CD4B ENSG00000255139 ENSG00000277922 ENSG00000230630 ATRX ASF1B LRSAM1
STIMATE-MUSTN1 DHRS3 AC121761.2 LNC-RHL1 RPS20 ULBP1 ZNF652 FAM168A LOC105369187 IKZF3 H1-0 LHB ETFB RXRB LINC02040 BCOR AC104662.2 ENSG00000271888 SLC16A14 ITGB2 NIN LINC00160 PPP2R1B SMAD7 ESRRG
TAOK2 MAPDA ZNF284 ENSG00000230091 CBLB RNU6-693P NAPG LINC00957 ENSG00000272933 TRAPPC13 HEXIM2-AS2 MIR3678 PALB2 CDC42BPG MEI1 EBLN3P OASL ADGRB2 NUSAP1 MARCHF4 VAMP5 QPCT GOLPH3 CDCA2 SSR2
PCTP PEX2 EDN2 LOC124907760 MIRLET7IHG CNP ENSG00000224043 ZSWIM3 AL132712.2 YWHAB KCNIP4 ENSG00000248755 TMED7 HAR1B LPAR1 CEBPD RNU6-299P BCL2L13 AC012358.3 UBE2Q2 EXOC1 ENSG00000205622 IL10RA RIC8B ZNF84-DT
ENSG00000237301 CYFIP2 CAPZB HDHD5-AS1 CREB3L2 CDKN2B-AS1 OVOS2P CHD1L RALYL RASGEF1C YPEL3-DT AC126763.1 AL023881.1 HYLS1 SLC16A1 MTND5P23 FUZ TRAPPC14 FRG1 AL139246.4 PFKFB1 KITLG ENSG00000230866 CYP2B7P ENSG00000272298
GCC1 MT-TS2 TIMM23B RPP40 ARPC5 ADCK2 RAB17 QSER1 ENSG00000280003 CCDC32 ENSG00000246250 COA3 CD19 ENSG00000246095 AL391863.2 ZNF800 ZSWIM4 LYSMD1 ATP7A MKRN2OS SPINDOC ENSG00000273297 SYF2 AC016405.2 CBX5
SNX7 PRELID2 RFX2 AC125613.1 APOL3 VMA12 GSTM2 KIF6 ENSG00000172014 LANCL1 C18orf32 COPS2 CFAP65 ENSG00000270136 LCN8 ENSG00000259943 PES1 SLC9A9 AP001972.4 ANPEP PHF20L1 ASIC1 CFAP69P1 CPED1 ADISSP
FIRRM ENSG00000231294 SLAMF8 MRPS30 CLDN11 ENSG00000203709 HOATZ LOC101928335 KRTAP4-3 ENSG00000262583 VAMP8 ZNF239 MYADM OGFRL1 NCOR1 ENSG00000274836 BRPF1 GARIN2 PTGFRN CDK16 CLCF1 AC021594.2 AC011374.1 STK4 PRSS48
ZNF829 RBM45 ISL1 PPP1R11 PRSS47P LSM5 RASD1 SNRPD2 METAP2 TTBK1 EIF3L SLC16A7 FYB1 UQCRQ KIN KIF11 UNC13A SH3KBP1 NDUFB10 EXOSC8P1 PRORP CTTN CCDC9B AC078852.2 MIR3195
ENSG00000283156 DDX23 RFT1 ZNF629 CCDC47 ENSG00000263082 TPP2 TRAV13-2 UBE2Q2P1 ZNF584 DANCR RBM28 ZNF444 ZNF143 MIR5093 DCP1A DENND2B FAM107B RARG SRSF1 HACL2 NUTM1 KDM4D AC011511.3 DYRK3
MCTS2 ZBTB49 BAALC MOGAT2 RBM27-POU4F3 NRG4 FBXO17 PLXNC1 ETAA1 ZNF26 ZNF486 TEX264 AC119427.1 ZBED8 ENSG00000223804 MRRF NQO1-DT ENSG00000227775 ENSG00000260657 TFG BTN3A3 COPB2 DLEU2 GMDS RSL1D1
CCL3-AS1 CLK2 ZNF567 PHF2 ZNF292 EEF2KMT DCAF11 TMED9 DDX19A UBTD2 ENSG00000269145 ZSCAN25 KIAA0825 MED19 DGKG CTBP2 SMU1 RIOK2 YTHDF3 RTN4 TRPT1 THSD7B FAIM2 LRP1B LETM1
PARP9 SPINT1-AS1 MARS1 PLEKHA7 ZNF527 RCL1 ZNF23 ZNF622 ZNF286A EPB41L4A ENSG00000226954 COQ4 VCP SPC25 KMT2D CCM2 TOMM5 NSUN2 OGFR MICOS13 AC107884.2 RBM14-RBM4 VPS13C EHBP1 ERI3
ZC2HC1A LOC124901122 H2BC5 ZNF675 KCP ENSG00000251535 PSMG3-AS1 HERPUD2 CLDN1 HNF1B AL133406.3 RNU6-316P ATRN ALAD PHTF1 POU2F2 C17orf75 SLC23A2 UNKL FAM219A MIR4500 CLCN7 CHRM1-AS1 TP53BP2 AL158151.4
SLC38A3 MFSD12 FCHSD1 LINC01354 ENSG00000259669 CRK PRSS30P AC106864.1 LOC101927434 DRC9 KCTD3 INTS5 EME1 FAM117A ATAT1 ALDH1A2 MOB3A AC084871.1 SLC25A39 ANKFN1 ARF3 SGTB RPL18P4 SNRNP48 APOL1
MPG MZF1 ENSG00000280277 EVI2B MMUT SPR ENSG00000267952 EPM2A-DT KLLN FUT8 NYAP1 ATP5PD SELENBP1 ISG20 ENSG00000244513 ENSG00000281162 CENPQ ENSG00000169084 GDI2 SIRPA RNF213-AS1 TMEM102 ADGRF1 CRYZ CHMP4C
ENSG00000280134 POLR1C ENSG00000260846 DMTN ENSG00000250061 TM4SF19-AS1 ENSG00000283186 NEO1 ZNF45 AC009686.1 DRICH1 NAGA AC091614.1 ANKRD28 ENSG00000253172 CYB5R3 SESN1 AC008735.2 LIMD1 OSGEP LOC105371240 AL158151.3 AC006159.2 SLC35D4 FLJ38576
RSRC1 GRM2 AC123595.2 LOC100420647 HMG20A ENSG00000260352 ENSG00000274606 SUGT1P1 LINC01684 ZNF316 BCL6B AC008763.1 AC037486.1 AC114401.1 SNHG12 ENSG00000254699 KMT2C VPS35 COA1 REV1 ENSG00000279430 CD79B CDC14B RAB30-DT ENSG00000256248
RAMP1 PRADC1 ENSG00000258941 DNAJB5-DT ENSG00000120341 COQ10A ARHGEF3 LINC01275 AHNAK2 ANKRD1 AC073869.5 AL031056.1 RNU6-1008P HIBCH ABCE1 TWF1 ENSG00000260338 C9orf78 ZNF232 GATB NHLRC3 LIMS1-AS1 TOE1 LGR5 AKAP17A
ORMDL3 FERMT3 ENSG00000260714 PRNP TYW2 FUS LOC105371335 NMRAL2P LINC02747 SCARA3 POLA2 SZT2 CCDC183-AS1 ENSG00000256969 ENSG00000279650 TXNRD1-AS1 THG1L ZSCAN23 HSPA1L IL17C MIR618 RTKN2 RPRD1B ENKUR BTD
